Organism: Rattus norvegicus
Source: Gene Ontology annotations
Aspect: biological process
Evidence codes: IBA biological aspect of ancestor; IDA direct assay; IEA electronic annotation; IMP mutant phenotype; ISO sequence orthology; ISS sequence or structural similarity; TAS traceable author statement

Genes annotated directly (11):
- Chp1 (calcineurin-like EF-hand protein 1): involved in, IDA PMID:14769882
- Desi1 (desumoylating isopeptidase 1): involved in, IBA; ISO
- Egr2 (early growth response 2): involved in, ISS; ISO
- Ran (RAN, member RAS oncogene family): involved in, TAS PMID:12211070; ISS; IBA; ISO
- Strada (STE20 related adaptor alpha): involved in, ISS; IBA; ISO
- Stradb (STE20 related adaptor beta): involved in, IBA; IEA; ISO
- Tpr (translocated promoter region, nuclear basket protein): involved in, IMP PMID:11839768
- Xpo1 (exportin 1): acts upstream of or within, ISO | involved in, IDA PMID:11689633; IEA; ISO
- Xpo5 (exportin 5): acts upstream of or within, ISO | involved in, IEA; ISO
- Xpo6 (exportin 6): involved in, IEA; IBA; ISO
- Xpo7 (exportin 7): involved in, IBA; IEA; ISO

Genes annotated directly: acts upstream of or within, ISO (7):
- Ahcyl1 (adenosylhomocysteinase-like 1)
- Cchcr1 (coiled-coil alpha-helical rod protein 1)
- Frat1 (FRAT regulator of WNT signaling pathway 1)
- Gsk3b (glycogen synthase kinase 3 beta)
- Hspa9 (heat shock protein family A (Hsp70) member 9)
- Nup214 (nucleoporin 214)
- Nxt1 (nuclear transport factor 2-like export factor 1)

Genes annotated directly: involved in, ISO (5):
Adar, Nup42, Nutf2, Sfn, Xpo4

Genes annotated directly: involved in, IBA (5):
Nup160, Nup88, Ranbp3, Ranbp3l, Rasl2-9

Genes annotated directly: involved in, IEA; ISO (5):
Calr Smurf1 Tgfb1 Pkd1 Ankle1

Shown not to apply (1):
- Tpr : involved in, ISS; ISO

GO term: protein export from nucleus
The directed movement of a protein from the nucleus into the cytoplasm.
Identifier: GO:0006611
Synonyms: protein export from cell nucleus; protein export out of nucleus; protein transport from nucleus to cytoplasm; protein-nucleus export
Parent terms: is a intracellular protein transport; is a nuclear export
